# stomatocytic anemia

Organism: Homo sapiens
Source: DisGeNET, all sources
Class: Disease or Syndrome

Score 0.3 or more (3):
- SLC2A1 (solute carrier family 2 member 1)
- RHAG (Rh associated glycoprotein)
- PIEZO1 (piezo type mechanosensitive ion channel component 1 (Er blood group))

Score 0.1 to 0.3 (10):
SLC4A1, ABCG5, EPB41, ERF, GP1BA, GYPC, SPTA1, SPTB, ABCB6, ABCG8

Score below 0.1, mostly text-mined (2):
STOM RPS19

UMLS: C0272048
